Set: STMN1+ Proliferating Cells 7 Culemann Et Al. 2019
Species: Homo sapiens
Database: Enrichr library MAGNET 2023
Set type: genes differentially expressed in disease samples or models against controls
Resource: https://magnet-winterlab.herokuapp.com/

Genes (673):
ACOT7, ACP5, ACTL6A, ACTN4, ADSS2, AGPAT5, AIMP2, AK2, AK6, ALYREF, ANAPC11, ANAPC5, ANLN, ANP32B, ANP32E, AP1S1, APEX1, ARHGAP11A, ARID1A, ARL6IP1, ARL8B, ARPP19, ASF1B, ASPM, ATAD2,
ATP5F1B, ATP5IF1, ATP5MC1, ATP5MC2, ATP5MC3, ATP5ME, ATP5MF, ATP5MG, ATP5PO, AURKA, AURKB, BAG1, BANF1, BAZ1A, BCKDK, BDH2, BICD2, BIRC2, BIRC5, BOLA2, BOLA3, BRD7, BRIX1, BUB1, BUB1B,
BUB3, C1QBP, CACYBP, CALM3, CAPRIN1, CAV1, CAV2, CBFB, CBX1, CBX3, CBX5, CCDC25, CCDC34, CCDC88A, CCNA2, CCNB1, CCNB2, CCND1, CCNE2, CCT2, CCT3, CCT7, CCT8, CD44, CDC20,
CDC45, CDCA2, CDCA3, CDCA4, CDCA8, CDK1, CDK4, CDKN2C, CDKN2D, CDKN3, CENPA, CENPE, CENPF, CENPH, CENPK, CENPM, CENPQ, CENPW, CEP55, CEP83, CHCHD1, CHCHD10, CISD1, CITED2, CKAP2,
CKAP2L, CKAP4, CKAP5, CKS1B, CKS2, CLIC4, CLSPN, CMC2, CNIH4, CNOT6, COQ7, COX20, COX5A, COX5B, COX6C, COX7A2, COX7C, CPSF2, CRIP2, CSRP1, CTCF, CTNNB1, CTSK, CYB5R3, CYC1,
CYCS, DAZAP1, DBF4, DCK, DCTPP1, DCUN1D5, DDT, DDX18, DDX21, DDX39B, DEK, DENR, DHFR, DHX15, DHX9, DIAPH3, DKC1, DLGAP5, DNAJC2, DNAJC9, DNMT1, DNPH1, DPY30, DTYMK, DUT,
DYNLL2, EEF1B2, EEF1D, EEF1E1, EEF1G, EIF1AD, EIF1AX, EIF2S2, EIF3A, EIF3C, EIF4G2, EIF5A, EIF6, ELAVL1, EMG1, ENY2, ERH, ERI1, ESCO2, ETFB, EXOSC8, EZH2, FABP5, FAM111A, FAM133B,
FBL, FBXO5, FEN1, FIGNL1, FKBP2, FKBP3, FKBP4, FUS, FXN, G3BP1, GADD45GIP1, GAR1, GAS2L3, GATM, GEMIN6, GINS2, GJA1, GLIPR1, GMNN, GNL3, GSPT1, GTF2H5, HACD1, HAT1, HAUS1,
HAUS4, HDAC2, HDGF, HELLS, HINT1, HIRIP3, HJURP, HMGB1, HMGB2, HMGB3, HMGN1, HMGN2, HMGN5, HMMR, HNRNPA0, HNRNPA1, HNRNPA2B1, HNRNPA3, HNRNPAB, HNRNPD, HNRNPM, HNRNPU, HP1BP3, HPF1, HSP90AA1,
HSP90AB1, HSP90B1, HSPA14, HSPA9, HSPD1, HSPE1, HUWE1, IDH3A, ILF2, ILF3, IMMT, IMPDH2, INCENP, ING1, IPO5, ITGAV, ITPA, IVNS1ABP, KDELR2, KGD4, KHSRP, KIF11, KIF15, KIF20A, KIF20B,
KIF22, KIF23, KIF4A, KIFC1, KLHL5, KMT5A, KNSTRN, KPNA2, KPNA3, KPNB1, KTN1, LARP7, LARS1, LBR, LDHA, LIG1, LMF2, LMNA, LMO4, LPL, LRPPRC, LRR1, LSM2, LSM3, LSM4,
LSM5, LSM6, LSM7, LSM8, LUC7L3, LYAR, M6PR, MAD2L1, MAGOH, MAGOHB, MAP4K4, MAPK1, MATR3, MBD3, MCM3, MCM4, MCM5, MCM6, MCM7, MDH2, MED30, MELK, METAP2, MIF, MIS12,
MIS18A, MIS18BP1, MKI67, MMP14, MPHOSPH6, MRPL12, MRPL15, MRPL18, MRPL28, MRPL34, MRPL42, MRPL49, MRPL51, MRPL52, MRPL57, MRPS14, MRPS17, MRPS25, MRPS26, MRPS28, MXD3, MYADM, MYBBP1A, MYBL2, MYCBP,
MYEF2, NAA10, NAA50, NANS, NAP1L1, NASP, NAV2, NCAPD2, NCAPD3, NCAPG, NCAPG2, NCAPH, NCAPH2, NCBP1, NDC80, NDUFA12, NDUFA2, NDUFA5, NDUFAB1, NDUFAF2, NDUFAF4, NDUFB10, NDUFB11, NDUFB6, NDUFB7,
NDUFB8, NDUFC1, NDUFC2, NDUFS5, NDUFV2, NFATC1, NHP2, NME1, NMRAL1, NMT2, NOL7, NOLC1, NONO, NOP10, NOP16, NOP56, NOP58, NPM1, NPM3, NRM, NRP2, NSMCE1, NSUN2, NUBP1, NUCKS1,
NUCLEOLIN, NUDC, NUDCD2, NUDT5, NUF2, NUMA1, NUP35, NUP85, NUP93, NUSAP1, NXT1, ODC1, ODF2, OLA1, ORC6, OXCT1, PA2G4, PABPC1, PABPC4, PAICS, PARK7, PARL, PBK, PBRM1, PCBD2,
PCBP1, PCBP2, PCNA, PDAP1, PDCD5, PDPK1, PDS5A, PFDN4, PFDN6, PGK1, PGP, PHB2, PIH1D1, PKMYT1, PLK1, PLK4, PLP2, PMF1, PNN, POLD2, POLE3, POLE4, POLR2A, POLR2F, POLR2L,
PPA1, PPIA, PPID, PPIH, PPP2R5C, PRC1, PRDX4, PRIM1, PRKAR2A, PRR11, PRRC2A, PSAT1, PSIP1, PSMA6, PSMB7, PSMC3, PSMD1, PSMD10, PSMD14, PSMG2, PTBP1, PTGES3, PTMA, PTMS, PTPN7,
PURB, QDPR, RACGAP1, RACK1, RAD21, RAD23B, RAD51, RAD51AP1, RAD54L, RAN, RANBP1, RANGAP1, RBBP4, RBBP7, RBM3, RBM8A, RBMXL1, RCC1, RCC2, RDM1, RDX, RFC1, RFC2, RFC3, RFC4,
RFC5, RFWD3, RHNO1, RNASEH2A, RNASEH2B, RNASEH2C, RNF19B, RNF7, RNPS1, ROCK2, RPA1, RPA2, RPA3, RPL10A, RPL12, RPL13A, RPL14, RPL18, RPL21, RPL22, RPL22L1, RPL23, RPL28, RPL30, RPL31,
RPL32, RPL35, RPL35A, RPL36, RPL36A, RPL37A, RPL38, RPL39, RPL41, RPL5, RPLP1, RPLP2, RPS10, RPS12, RPS13, RPS15, RPS15A, RPS17, RPS18, RPS19, RPS19BP1, RPS2, RPS20, RPS21, RPS24,
RPS26, RPS27A, RPS27L, RPS5, RPS8, RPSA, RRM1, RRM2, RSL1D1, S100A10, S100A4, SAE1, SDC3, SDHD, SEC11C, SEC31A, SERBP1, SET, SF3A3, SF3B3, SF3B5, SFPQ, SFXN1, SHCBP1, SHMT2,
SIVA1, SKA1, SLBP, SLC1A5, SLC25A10, SLC25A4, SLC25A5, SLC29A1, SLC4A7, SLIRP, SMARCA5, SMC1A, SMC2, SMC3, SMC4, SMC6, SMCHD1, SMS, SMYD2, SNHG6, SNRNP25, SNRNP27, SNRNP70, SNRPA1, SNRPB,
SNRPC, SNRPD1, SNRPD2, SNRPD3, SNRPE, SNRPF, SNRPG, SOD1, SPC24, SPC25, SPCS3, SPN, SRM, SRRM1, SRSF1, SRSF10, SRSF2, SRSF3, SRSF7, SSB, SSNA1, SSRP1, STIP1, STMN1, STUB1,
SUZ12, SYCE2, SYNCRIP, TACC3, TAGLN2, TARDBP, TCF3, TCP1, TEX30, TFDP1, TFRC, THOC7, TIAL1, TIMM13, TIMM50, TIPIN, TK1, TMEM107, TMEM97, TMPO, TOMM20, TOMM5, TOMM7, TOMM70, TOP2A,
TOPBP1, TPM4, TPX2, TRIM28, TRIM59, TRIP13, TSC22D1, TSFM, TSSC4, TUBA1B, TUBA1C, TUBB, TUBB2A, TUBB4B, TUBB6, TUBG1, TXNL1, TXNRD1, TYMS, U2AF1, UBA2, UBALD2, UBE2C, UBE2S, UBE2T,
UCHL5, UHRF1, UQCC2, UQCR10, UQCR11, UQCRFS1, UQCRQ, USP1, VARS1, VCP, VDAC1, VDAC2, VIM, VMA21, VRK1, WAPL, WDR43, WDR89, XPO1, YBX1, YBX3, YWHAH, ZC3H15
